Organism: Canis lupus familiaris
Source: Gene Ontology annotations
Aspect: molecular function
Evidence codes: IEA electronic annotation

Genes annotated directly (2):
- BMI1 (BMI1 proto-oncogene, polycomb ring finger): enables, IEA
- RNF2 (ring finger protein 2): enables, IEA

GO term: RING-like zinc finger domain binding
Binding to a RING-like zinc finger domain domain of a protein. The RING-like domain is a zinc finger domain that is related to the C3HC4 RING finger domain.
Identifier: GO:0071535
Parent terms: is a protein domain specific binding
